regulation of MAPK cascade
Candida albicans SC5314, Gene Ontology annotations

Any process that modulates the frequency, rate or extent of signal transduction mediated by the MAP kinase (MAPK) cascade.

Identifier: GO:0043408
Synonyms: regulation of MAP kinase cascade; regulation of MAP kinase kinase kinase cascade; regulation of MAPKKK cascade; regulation of mitogen activated protein kinase cascade; regulation of mitogen activated protein kinase kinase kinase cascade; regulation of mitogen-activated protein kinase cascade
Parent terms: is a regulation of intracellular signal transduction
Regulates: regulates MAPK cascade
Child terms with annotated genes: regulation of stress-activated MAPK cascade (3); negative regulation of MAPK cascade (6); positive regulation of MAPK cascade (7); regulation of ERK1 and ERK2 cascade (2); regulation of pheromone response MAPK cascade (5); regulation of p38MAPK cascade (6)
Aspect: biological process
Evidence codes: IBA biological aspect of ancestor

Genes annotated directly (3):
- CLA4 (serine/threonine protein kinase): involved in, IBA
- CST20 (mitogen-activated protein kinase kinase kinase kinase): involved in, IBA
- SSK2 (mitogen-activated protein kinase kinase kinase): involved in, IBA

Further genes annotated to more specific terms (15):
MSB2, SAP30, RAS1, ASC1, CAALFM_C200870WA, CSC25, CPP1, CHK1, PTC1, CAALFM_C109610WA, SSK1, RGD1, CAALFM_C603380WA, PTP3, CAALFM_C109910CA
